GANAB
Homo sapiens, miEAA, NPInter mature

microRNAs (23):
hsa-miR-323a-3p, hsa-miR-93-3p, hsa-miR-615-3p, hsa-miR-181b-3p, hsa-miR-199a-3p, hsa-miR-4271, hsa-miR-23b-3p, hsa-miR-608, hsa-miR-483-3p, hsa-miR-324-3p, hsa-miR-125b-5p, hsa-miR-876-3p, hsa-miR-542-3p, hsa-miR-199b-3p, hsa-miR-3150a-3p, hsa-miR-1293, hsa-miR-640, hsa-miR-3125, hsa-miR-3175, hsa-miR-3132, hsa-miR-1265, hsa-miR-155-3p, hsa-miR-3619-5p
